homotetramer
Homo sapiens, Harmonizome dataset GeneRIF Biological Term Annotations

Set type: biological term
Association: gene-biological term associations from literature-supported statements describing functions of genes
Measurement: association by literature curation

Genes (8):
- ABCG2 (ATP binding cassette subfamily G member 2 (JR blood group))
- CAV3 (caveolin 3)
- CDKN1A (cyclin dependent kinase inhibitor 1A)
- HBD (hemoglobin subunit delta)
- ORAI1 (ORAI calcium release-activated calcium modulator 1)
- PKD2 (polycystin 2, transient receptor potential cation channel)
- RYR1 (ryanodine receptor 1)
- TRMT61B (tRNA methyltransferase 61B)
